Cyanocorax chrysops: curated Gene Ontology annotations
Source: UniProt-GOA
Evidence codes: ISS sequence or structural similarity

mitochondrial inner membrane (cellular component, GO:0005743)
- MT-CYB (Cytochrome b): located in, ISS
